# negative regulation of ubiquitin-protein transferase activity (GO:0051444)

Organism: Rattus norvegicus
Source: miEAA, GO Annotations indirect mature

microRNAs (3):
rno-miR-134-5p rno-miR-21-5p rno-miR-30a-5p
